# hydrolase

Organism: Homo sapiens
Source: Harmonizome dataset GeneRIF Biological Term Annotations
Set type: biological term
Association: gene-biological term associations from literature-supported statements describing functions of genes
Measurement: association by literature curation

Genes (84):
- BST1 (bone marrow stromal cell antigen 1)
- HYAL4 (hyaluronidase 4)
- PLA2G7 (phospholipase A2 group VII)
- PNPLA2 (patatin like domain 2, triacylglycerol lipase)
- CDC25A (cell division cycle 25A)
- PPARG (peroxisome proliferator activated receptor gamma)
- CTSZ (cathepsin Z)
- AHCY (adenosylhomocysteinase)
- CNR1 (cannabinoid receptor 1)
- IKZF1 (IKAROS family zinc finger 1)
- HNF1A (HNF1 homeobox A)
- MGLL (monoglyceride lipase)
- DBI (diazepam binding inhibitor, acyl-CoA binding protein)
- USP17L2 (ubiquitin specific peptidase 17 like family member 2)
- UBE2I (ubiquitin conjugating enzyme E2 I)
- EPHX2 (epoxide hydrolase 2)
- PTRH1 (peptidyl-tRNA hydrolase 1 homolog)
- PDX1 (pancreatic and duodenal homeobox 1)
- NAAA (N-acylethanolamine acid amidase)
- LTA4H (leukotriene A4 hydrolase)
- PNPLA4 (patatin like domain 4, phospholipase and triacylglycerol lipase)
- LYPLA2 (lysophospholipase 2)
- LCT (lactase)
- NUDT11 (nudix hydrolase 11)
- PAFAH1B2 (platelet activating factor acetylhydrolase 1b catalytic subunit 2)
- EGLN2 (egl-9 family hypoxia inducible factor 2)
- FAHD1 (FAH domain containing oxaloacetate decarboxylase 1)
- LIPE (lipase E, hormone sensitive type)
- USP22 (ubiquitin specific peptidase 22)
- BLMH (bleomycin hydrolase)
- NUDT1 (nudix hydrolase 1)
- BPHL (biphenyl hydrolase like)
- ADRA2A (adrenoceptor alpha 2A)
- GNPTAB (N-acetylglucosamine-1-phosphate transferase subunits alpha and beta)
- ALOX5 (arachidonate 5-lipoxygenase)
- CLCA1 (chloride channel accessory 1)
- GATA4 (GATA binding protein 4)
- PAFAH1B3 (platelet activating factor acetylhydrolase 1b catalytic subunit 3)
- DIO2 (iodothyronine deiodinase 2)
- MEST (mesoderm specific transcript)
- HEXB (hexosaminidase subunit beta)
- FAHD2A (fumarylacetoacetate hydrolase domain containing 2A)
- CPA2 (carboxypeptidase A2)
- FAAH2 (fatty acid amide hydrolase 2)
- DAGLA (diacylglycerol lipase alpha)
- NUDT10 (nudix hydrolase 10)
- SP3 (Sp3 transcription factor)
- CHIT1 (chitinase 1)
- GGH (gamma-glutamyl hydrolase)
- CES1 (carboxylesterase 1)
- FAAH (fatty acid amide hydrolase)
- TMEM8B (transmembrane protein 8B)
- HTT (huntingtin)
- PON1 (paraoxonase 1)
- CNR2 (cannabinoid receptor 2)
- EPHX1 (epoxide hydrolase 1)
- GMCL2 (germ cell-less 2, spermatogenesis associated)
- CEBPA (CCAAT enhancer binding protein alpha)
- GATA5 (GATA binding protein 5)
- NUDT2 (nudix hydrolase 2)
- UCHL1 (ubiquitin C-terminal hydrolase L1)
- HAGH (hydroxyacylglutathione hydrolase)
- RBBP9 (RB binding protein 9, serine hydrolase)
- TNFSF10 (TNF superfamily member 10)
- LIPA (lipase A, lysosomal acid type)
- ACOT7 (acyl-CoA thioesterase 7)
- ALOX12B (arachidonate 12-lipoxygenase, 12R type)
- NCEH1 (neutral cholesterol ester hydrolase 1)
- FHIT (fragile histidine triad diadenosine triphosphatase)
- ABHD5 (abhydrolase domain containing 5, lysophosphatidic acid acyltransferase)
- BCL11B (BCL11 transcription factor B)
- ASRGL1 (asparaginase and isoaspartyl peptidase 1)
- DIO1 (iodothyronine deiodinase 1)
- SREBF2 (sterol regulatory element binding transcription factor 2)
- FAH (fumarylacetoacetate hydrolase)
- NEWENTRY
- NAT2 (N-acetyltransferase 2)
- DIO3 (iodothyronine deiodinase 3)
- PLA2G6 (phospholipase A2 group VI)
- FOLH1 (folate hydrolase 1)
- ACOT8 (acyl-CoA thioesterase 8)
- ALOXE3 (arachidonate epidermal lipoxygenase 3)
- SP1 (Sp1 transcription factor)
- CYP2C9 (cytochrome P450 family 2 subfamily C member 9)
